Organism: Mus musculus
Source: Gene Ontology annotations
Aspect: biological process
Evidence codes: IBA biological aspect of ancestor; IDA direct assay; IEA electronic annotation; IGI genetic interaction; IMP mutant phenotype; ISO sequence orthology; ISS sequence or structural similarity

Genes annotated directly (36):
- Akna (AT-hook transcription factor): involved in, IDA PMID:30787442; IBA
- Bmp2 (bone morphogenetic protein 2): acts upstream of or within, ISO PMID:15110716 | involved in, IMP (occurs in atrioventricular canal; occurs in endocardial cell) PMID:16730346; IMP (occurs in endocardial cushion) PMID:21983003; ISO
- Ddx5 (DEAD box helicase 5): involved in, ISS; ISO
- Epb41l5 (erythrocyte membrane protein band 4.1 like 5): involved in, IMP (occurs in primitive streak) PMID:17507402; IMP PMID:18794329
- Flna (filamin, alpha): acts upstream of or within, IGI with Rflnb PMID:21709252
- Gsk3b (glycogen synthase kinase 3 beta): acts upstream of or within, ISO | involved in, ISS; IEA; ISO
- Hif1a (hypoxia inducible factor 1, alpha subunit): involved in, IMP PMID:18037992
- Hmga2 (high mobility group AT-hook 2): involved in, ISS; ISO
- Hnrnpab (heterogeneous nuclear ribonucleoprotein A/B): involved in, IDA PMID:17273560
- Lef1 (lymphoid enhancer binding factor 1): involved in, IMP PMID:14691138
- Msx1 (msh homeobox 1): involved in, IMP PMID:11023873
- Ncam1 (neural cell adhesion molecule 1): involved in, IDA PMID:28098160
- Nfatc1 (nuclear factor of activated T cells, cytoplasmic, calcineurin dependent 1): acts upstream of or within, IMP (occurs in endocardial cushion) PMID:15339668
- Nog (noggin): involved in, IMP PMID:17218603
- Notch1 (notch 1): acts upstream of or within, IMP (occurs in bulbus cordis caudal half endocardial lining) PMID:14701881; IMP (occurs in endocardial cushion) PMID:14701881 | involved in, IEA; ISO
- Ppp3r1 (protein phosphatase 3, regulatory subunit B, alpha isoform (calcineurin B, type I)): acts upstream of or within, IMP (occurs in endocardial cushion) PMID:15339668
- Rbpj (recombination signal binding protein for immunoglobulin kappa J region): acts upstream of or within, IMP (occurs in bulbus cordis caudal half endocardial lining) PMID:14701881; IMP (occurs in endocardial cushion) PMID:14701881
- Rflnb (refilin B): acts upstream of or within, IGI with Flna PMID:21709252
- Rock1 (Rho-associated coiled-coil containing protein kinase 1): involved in, IGI with Rock2 (occurs in endocardial cushion; occurs in endothelial cell) PMID:15464581; IEA
- Rock2 (Rho-associated coiled-coil containing protein kinase 2): involved in, IGI with Rock1 (occurs in endocardial cushion; occurs in endothelial cell) PMID:15464581; IEA
- Slc39a10 (solute carrier family 39 (zinc transporter), member 10): involved in, IDA PMID:28098160; ISS; IEA; ISO
- Slc39a6 (solute carrier family 39 (metal ion transporter), member 6): involved in, IDA PMID:28098160; IEA; ISO
- Smad4 (SMAD family member 4): involved in, IEA; ISO
- Snai1 (snail family zinc finger 1): involved in, IDA PMID:10655586; IMP PMID:11689706; IMP PMID:18832382; IEA; 1 more
- Snai2 (snail family zinc finger 2): acts upstream of or within, IMP PMID:17916597 | involved in, IMP PMID:9182671; IEA; ISO
- Sox9 (SRY (sex determining region Y)-box 9): acts upstream of or within, IMP (occurs in endocardial cushion) PMID:15096597
- Sp6 (trans-acting transcription factor 6): involved in, IMP PMID:30504223
- Tgfb1 (transforming growth factor, beta 1): acts upstream of, ISO | acts upstream of or within, ISO PMID:29529050 | involved in, ISS; ISO; IEA
- Tgfbr1 (transforming growth factor, beta receptor I): involved in, IEA; ISO
- Tgfbr2 (transforming growth factor, beta receptor II): involved in, IEA; ISO
- Tgfbr3 (transforming growth factor, beta receptor III): involved in, IBA; ISO
- Tgfbr3l (transforming growth factor, beta receptor III-like): involved in, IBA
- Trim28 (tripartite motif-containing 28): involved in, IDA PMID:17273560
- Wnt11 (WNT family member 11): acts upstream of or within, IGI with Wnt5a PMID:25813538
- Wnt4 (WNT family member 4): involved in, IEA
- Wnt5a (WNT family member 5A): involved in, IEA

Genes annotated directly: involved in, ISO (4):
- Fgfr1 (fibroblast growth factor receptor 1)
- Fgfr2 (fibroblast growth factor receptor 2)
- Notch4 (notch 4)
- Trip10 (thyroid hormone receptor interactor 10)

Genes annotated directly: acts upstream of or within, ISO (7):
Cul5 Fbxo11 Kat8 Kdm1a Rbx1 Rnf7 Spsb3

Genes annotated directly: involved in, ISS; IEA; ISO (7):
Loxl2, Tgfb2, Sack1d, Dlg5, Loxl3, Ddx17, Cul7

Further genes annotated to more specific terms (34):
Adam15 Chrd Edn1 Ednra Efna1 Eng Eomes Fgf8 Gja1 Gsc Has2 Hey1 Hey2 Heyl Kbtbd8 Klhl12 Lrp6 Msx2 Nolc1 Olfm1 Pdcd4 Pdcd6 Pef1 Polr1b Rtn4
Sfrp1 Spry1 Tasor Tbx3 Tcof1 Tmem100 Vangl2 Wnt16 Wnt2

GO term: epithelial to mesenchymal transition
A transition where an epithelial cell loses apical/basolateral polarity, severs intercellular adhesive junctions, degrades basement membrane components and becomes a migratory mesenchymal cell.
Identifier: GO:0001837
Synonyms: EMT; epithelial-mesenchymal transition; mesenchymal cell differentiation from epithelial cell
Parent terms: is a mesenchymal cell differentiation
Child terms with annotated genes: epicardial cell to mesenchymal cell transition (3); neural crest formation (14); cardiac epithelial to mesenchymal transition (27); mesodermal to mesenchymal transition involved in gastrulation (3)
